Organism: Homo sapiens
Source: ChEA3 tissue library, liver
Content: genes co-expressed with the factor in samples of this tissue

Co-expressed genes (300):
IQCB1, ZNF530, ZGRF1, MRE11, ZNF207, DDX20, PPP1R12A, SRSF10, NEDD1, MIS18BP1, CPAP, HAUS6, NPAT, ZNF430, CDC7, ZNF227, NUP107, SRSF3, GPBP1, INTS6L, GLMN, DNTTIP2, VRK1, TRIM59, CEP135,
PRPF38A, KIF18A, PRPF40A, BLM, HAUS3, WDHD1, AGTPBP1, MATR3, CENPC, ZNF85, PLK4, TEX10, CCP110, SP4, TCERG1, TOP2B, KIF20B, HSF2, CENPK, RAD18, ZNF551, SMC2, STRBP, ZNF644, ZNF714,
RBL1, MSH2, BRCA2, DCP2, BORA, RBBP4, PHF6, FANCB, FAR1, G2E3, STIL, FANCM, UBR1, FBXO5, ZNF724, LIN9, HNRNPC, CPSF6, CEP295, BRIP1, ZNF256, THOC2, HFM1, STAP1, MTMR8,
SMARCA5, ZSCAN12, RAD54B, STK26, RSRC2, FUBP1, SMCHD1, SMARCAD1, RIF1, DBF4, PDS5B, KNTC1, ATAD2B, REST, SUV39H2, DDX52, ZNF708, TGS1, DHX15, TRA2B, COA1, KIF24, POLQ, MMS22L, INTS2,
ANKRD27, PPWD1, CEP97, HELLS, ZUP1, SENP1, NEIL3, PPIL4, ZBTB34, HNRNPA1, KDM5A, FBXO34, CCDC138, ATP6V0A2, ZNF711, SCML2, NUP93, SMC3, PTBP2, SENP6, CHEK1, RAD51AP1, SASS6, ZNF451, TTK,
KANSL2, KIF15, DNA2, TTF2, PIAS1, MTFR2, ITPRIPL1, KIF11, SF3B1, ZNF730, CELF2, DCAF16, CEP128, SINHCAF, MCM10, CKAP2, WDR48, PTPN7, ST8SIA6, TAF5, USP33, U2SURP, CERKL, ZNF184, CENPU,
ARHGAP19, ZNF850, ZNF678, CENPQ, MCTP2, JARID2, EZH2, EED, FANCI, TDP1, EXOSC9, GAPVD1, MTBP, USP37, PDE7A, DCLRE1B, XRCC5, ITGA4, TLE4, GMPS, PARPBP, KIF14, ZNF431, USP1, MLC1,
RP11-366M4.11, FANCD2, C4orf46, CENPE, ZNF14, ZNF543, ERI1, RAVER2, CNTRL, ZNF426, INPP5D, RAD51B, LARS1, MSH6, MPHOSPH9, ZNF738, TOPBP1, RANBP2, CSTF2, AC004381.6, ZMYM1, SNW1, CWC27, NOL8, ZZZ3,
LRBA, CLHC1, LIN28B, SP3, CNOT2, HAUS1, RAPGEF6, ZNF143, MCPH1, GTF3C3, ESCO2, SPN, NUP54, ARMC8, RP11-437B10.1, KATNA1, KCNQ5, SGO2, KNL1, PPIP5K2, INTS8, MGA, BRAP, NUDT21, ADCY7,
GPR141, PPAT, RAB39B, RSBN1, CDKAL1, CDCA2, BCLAF1, DNM1L, CA8, TESPA1, TENT2, GNAI3, ZIK1, HIPK1, CEP57L1, ARL4A, SBNO1, KBTBD8, NDC1, PHIP, ZNF93, RO60, ZNF235, TPR, CDKN2AIP,
CLASP2, TRDMT1, CTBP2, S100PBP, NDC80, RFC3, ZNF286A, CBX5, TFDP2, OSBPL8, BUB3, THUMPD1, PRKCQ, DTL, NASP, ZNF548, IKZF1, CDC14A, RFX3, POLR2B, RBM39, DHX9, VPS13A, ASF1A, NAA15,
LIN54, SLC7A5P1, PDCD4, COPS3, MED23, UBA3, PNRC2, THUMPD2, ZNF134, CCNH, CPSF3, AC159540.14, POLR2M, LRR1, KIAA1586, SENP7, RBBP8P1, AFG2A, HNRNPR, ZNF639, POFUT3, RAD51, RP11-673E1.3, AUNIP, STAT5A

Transcription factor: MTF2 (metal response element binding transcription factor 2)
